fatty acid 2-hydroxylase activity
Saccharomyces cerevisiae S288C, Gene Ontology annotations

Catalysis of the hydroxylation of the C-2 position in a fatty acid. The 2-hydroxylation may occur on free fatty acids or within the fatty acyl chain of a sphingolipid.

Identifier: GO:0080132
Synonyms: fatty acid alpha-hydroxylase activity
Parent terms: is a oxidoreductase activity, acting on paired donors, with incorporation or reduction of molecular oxygen, another compound as one donor, and incorporation of one atom of oxygen
Child terms with annotated genes: dihydroceramide fatty acyl 2-hydroxylase activity (1); 4-hydroxysphinganine ceramide fatty acyl 2-hydroxylase activity (1)
Aspect: molecular function
Evidence codes: IBA biological aspect of ancestor; IEA electronic annotation; IMP mutant phenotype

Genes annotated directly (1):
- SCS7 (fatty acid alpha-hydroxylase): enables, IMP PMID:9353282; IMP PMID:9559540; IEA; IBA
